# PMC4014333 F1

Organism: Homo sapiens
Source: Enrichr library PFOCR Pathways 2023
Set type: genes read from a pathway figure of a published paper
Resource: https://pfocr.wikipathways.org/

Genes (9):
- HBM (hemoglobin subunit mu)
- PIGA (phosphatidylinositol glycan anchor biosynthesis class A)
- PIGB (phosphatidylinositol glycan anchor biosynthesis class B)
- PIGC (phosphatidylinositol glycan anchor biosynthesis class C)
- PIGF (phosphatidylinositol glycan anchor biosynthesis class F)
- PIGH (phosphatidylinositol glycan anchor biosynthesis class H)
- PIGL (phosphatidylinositol glycan anchor biosynthesis class L)
- PIGM (phosphatidylinositol glycan anchor biosynthesis class M)
- PIGN (phosphatidylinositol glycan anchor biosynthesis class N)

Study: PMC4014333
